# HP_PILI_TORTI

Organism: Homo sapiens
Source: MSigDB 2026.2.Hs, Human Phenotype Ontology

Pili torti. Pili (from Latin pilus, hair) torti (from Latin tortus, twisted) refers to short and brittle hairs that appear flattened and twisted when viewed through a microscope. [https://orcid.org/0000-0002-0736-9199]

Members (18):
- DSG4 (desmoglein 4)
- WRN (WRN RecQ like helicase)
- ASL (argininosuccinate lyase)
- KRT85 (keratin 85)
- PORCN (porcupine O-acyltransferase)
- CDH3 (cadherin 3)
- SPINK5 (serine peptidase inhibitor Kazal type 5)
- HEPHL1 (hephaestin like 1)
- NECTIN1 (nectin cell adhesion molecule 1)
- TP63 (tumor protein p63)
- PEX1 (peroxisomal biogenesis factor 1)
- ERCC2 (ERCC excision repair 2, TFIIH core complex helicase subunit)
- LMNA (lamin A/C)
- PEX6 (peroxisomal biogenesis factor 6)
- BCS1L (BCS1 ubiquinol-cytochrome c reductase complex chaperone)
- ATP7A (ATPase copper transporting alpha)
- ST14 (ST14 transmembrane serine protease matriptase)
- NECTIN4 (nectin cell adhesion molecule 4)

Exact source: HP:0003777
